1-(2-Methoxyphenyl)piperazine
Homo sapiens, DSigDB

Evidence: Therapeutic Target Database

Inhibitor (5):
HTR6, HTR1A, HTR1D, ADRA1D, ADRA1A
